hepatocyte differentiation
Bos taurus, Gene Ontology annotations

The process in which a relatively unspecialized cell acquires the specialized features of a hepatocyte. A hepatocyte is specialized epithelial cell that is organized into interconnected plates called lobules, and is the main structural component of the liver.

Identifier: GO:0070365
Synonyms: liver cell differentiation
Parent terms: is a epithelial cell differentiation; part of liver development
Aspect: biological process
Evidence codes: IBA biological aspect of ancestor; IEA electronic annotation; ISS sequence or structural similarity

Genes annotated directly (6):
- E2F7 (E2F transcription factor 7): involved in, ISS
- E2F8 (E2F transcription factor 8): involved in, ISS
- PCK1 (phosphoenolpyruvate carboxykinase 1): involved in, IBA
- PCK2 (phosphoenolpyruvate carboxykinase 2, mitochondrial): involved in, IBA
- PROX1 (prospero homeobox 1): involved in, IEA
- PROX2 (prospero homeobox 2): involved in, IEA
